# abnormal gastrointestinal motility

Organism: Mus musculus
Source: Mouse Genome Informatics, Mammalian Phenotype annotations of single-gene genotypes

anomaly in the propulsive movements of the digestive system, resulting in the transit of the contents along the gastrointestinal tract

Genes whose perturbation gives this phenotype (4):
- Clmp (CXADR-like membrane protein): Clmp<tm1.1Fgr>/Clmp<tm1.1Fgr> PMID:29361518
- Gpr39 (G protein-coupled receptor 39): Gpr39<tm1Lex>/Gpr39<tm1Lex> PMID:17030183
- Rbks (ribokinase): Rbks<tm1d(EUCOMM)Wtsi>/Rbks<tm1d(EUCOMM)Wtsi> PMID:27194947
- Slc6a4 (solute carrier family 6 (neurotransmitter transporter, serotonin), member 4): Slc6a4<tm1Kpl>/Slc6a4<tm1Kpl> PMID:27111230; Slc6a4<tm2.1Rbl>/Slc6a4<tm2.1Rbl> PMID:27111230

Further genes annotated to more specific terms (48):
Prkg1, Psap, Nkx2-3, Myh11, Apc, Nrtn, Gdnf, Smtn, Hmox2, Actg2, Gfra2, Kit, Cckar, Adgrg7, Cckbr, Agr2, Kif26a, Vipr1, Hecw2, Gfra1, Chd8, Rfx6, tlss, Ffar3, Aebp2,
Drd2, Ednrb, Cftr, Slc4a4, Oprm1, Stk11, Hoxa13, Sall1, Gucy1b1, Slc18a2, Dlx2, Slc12a2, Mir10b, Nos1, Ret, Irag1, Spry2, Slit3, Lmna, Npr2, Ntsr1, Smad3, P2ry14

Identifier: MP:0011082
Parent terms: is a abnormal digestive system physiology
Child terms with annotated genes: intestinal obstruction (14); abnormal intestinal peristalsis (20); abnormal esophageal peristalsis (1); abnormal intestinal transit time (16); impaired gastric peristalsis (8)
